Organism: Xenopus laevis
Source: Gene Ontology annotations
Aspect: biological process
Evidence codes: IDA direct assay; IMP mutant phenotype

Genes annotated directly (2):
- dact1.S (dishevelled-binding antagonist of beta-catenin 1 S homeolog): acts upstream of or within, IDA PMID:17084360
- wnt11.S (Wnt family member 11 S homeolog): acts upstream of or within, IMP PMID:15708567

Further genes annotated to more specific terms (1):
- lhx1.L (LIM homeobox 1 L homeolog)

GO term: regulation of gastrulation
Any process that modulates the rate or extent of gastrulation. Gastrulation is the complex and coordinated series of cellular movements that occurs at the end of cleavage during embryonic development of most animals.
Identifier: GO:0010470
Parent terms: is a regulation of anatomical structure morphogenesis; is a regulation of embryonic development
Regulates: regulates gastrulation
Child terms with annotated genes: positive regulation of gastrulation (1)
